Disease: autosomal recessive intellectual developmental disorder 46
Species: Caenorhabditis elegans
Database: Alliance of Genome Resources disease annotations
Description: An autosomal recessive intellectual developmental disorder that has material basis in homozygous mutation in the NDST1 gene on chromosome 5q33.
Identifier: DOID:0081210
Synonyms: intellectual disability, autosomal recessive 46; mental retardation, autosomal recessive 46; MRT46; NDST1-RELATED CONDITION
Parent terms: is a autosomal recessive intellectual developmental disorder
Evidence codes: IEA electronic annotation

Associated genes (1):
- hst-1 (Heparan sulfate N-sulfotransferase 1): implicated via orthology, IEA based on NDST1 (Hsa)
